Organism: Homo sapiens
Source: Enrichr library Tabula Sapiens
Set type: marker genes of a cell type
Resource: https://tabula-sapiens-portal.ds.czbiohub.org/

Genes (99):
ACTG1, AREG, B2M, BTG1, CALM1, CCL3, CCL4, CCL5, CYBA, EEF1A1, EIF1, FAU, FGFBP2, FTH1, FTL, GNLY, GZMA, GZMB, H3-3B, HLA-A, HLA-B, HLA-C, HLA-E, HMGB1, IFITM2,
KLF2, KLRD1, MT-ATP6, MT-CO1, MT-CO2, MT-CO3, MT-CYB, MT-ND1, MT-ND2, MT-ND3, MT-ND4, MT-ND5, MYL12A, MYL6, NACA, NKG7, PFN1, PTMA, RPL11, RPL12, RPL13A, RPL14, RPL18, RPL18A, RPL19,
RPL21, RPL26, RPL28, RPL29, RPL3, RPL30, RPL32, RPL34, RPL35A, RPL37, RPL39, RPL41, RPL6, RPL7A, RPL9, RPLP1, RPLP2, RPS13, RPS14, RPS15, RPS15A, RPS16, RPS18, RPS19, RPS2,
RPS23, RPS24, RPS26, RPS27, RPS27A, RPS28, RPS29, RPS3, RPS3A, RPS4X, RPS6, RPS7, RPS8, RPS9, RPSA, S100A4, SH3BGRL3, SRGN, TMSB10, TMSB4X, TPT1, TXNIP, UBA52, ZFP36L2

Gene list: Lung-nk Cell
